Organism: Homo sapiens
Source: ChEA3 tissue library, upper GI
Content: genes co-expressed with the factor in samples of this tissue

Co-expressed genes (300):
IGHA1, IGHV3-33, IGLC2, IGLV2-14, IGHV3-20, IGHV1-24, IGHV3-21, IGLC1, IGHV4-34, IGHV1-69-2, IGHM, IGHV3-30, IGLV1-41, IGKV1D-13, IGLV2-23, IGLV1-40, IGLV4-69, IGKV1-8, IGKV3D-20, IGHV6-1, IGKV6-21, IGLV1-36, IGHV4-39, IGLL5, IGHV3-53,
PGC, IGHV4-61, IGLV1-44, IGKV1-5, IGHV3-49, IGLV3-21, IGKV3-20, IGHV1-18, AC136616.2, IGHV1-58, IGLV1-47, IGLV4-60, RP11-294C11.2, IGHV3-11, IGLV6-57, IGKV3-7, IGHV5-51, IGHV1-46, DEFA6, IGHV2-26, IGLV7-46, IGHV4-59, IGKV1D-39, IGLV10-54, IGLV2-5,
IGHJ3P, DEFA5, IGLV2-11, IGHV3-43, IGKV4-1, IGHV4-4, IGLC3, IGHV3-7, IGKV2-28, C6orf58, IGHA2, IGLV8-61, IGHV4-31, IGLV3-1, CH17-60O17.5, IGHV3-19, IGKV1-33, IGKV3-11, IGLV5-45, AC233755.2, IGHV1OR15-4, RP11-361C13.1, IGKV2-30, IGLV1-51, IGLV2-18,
IGLV3-10, IGHV3-72, JCHAIN, IGKV6D-41, IGKV1D-42, IGHV2-5, IGLV1-50, IGKV1-16, IGLV3-19, IGKV3-15, IGHV3-63, CH17-224D4.1, IGKV2-29, CH17-212P11.4, IGHV3-47, IGKV3D-11, IGHV3-62, IGLJ3, IGHV3-15, IGLV5-48, IGLV3-25, CH17-224D4.2, IGHV3OR16-12, REG3A, IGLV5-37,
IGLJ1, IGHV3-42, IGKV1-6, IGHG3, IGHV3-38, NOVA2, IGHV3-71, AC141272.1, BPIFB1, IGHV3-48, IGLV2-8, FAM30C, AC009286.1, IGHV1OR15-9, IGHV1-69, IGHV7-56, IGKV1OR2-108, IGHG2, IGHV2-70, GKN2, IGLV2-28, IGHV3OR16-9, IGKV1-37, IGKV2-24, IGLV3-9,
IGHV3OR16-8, IGKV1D-35, IGHV3OR15-7, IGHV2OR16-5, LRRC15, IGLV3-16, IGKV2-38, IGHV3-6, HLA-DRB5, REG1A, IGHG1, RP11-48O20.5, IGKV1-12, IGKV2D-29, OLFM4, C11orf86, TFF1, PGA3, SNRPEP10, TXNDC5, AMPD1, IGLV3-27, MUC6, IGHV3-75, PIGR,
RP11-295P22.2, IGHV1-2, IGHV1-3, IGHV3-66, IGKV1-39, MUC5AC, CD79A, RP3-359N14.1, FER1L6, IGLV7-43, IGKV1D-8, IGKV1-35, AC136616.3, ACER2, IGKV2D-24, RP11-812E19.9, AC233755.1, IGHV3-74, IGHV1OR16-1, IGLV2-33, IGHV3-22, IGKV7-3, IGHV3-23, IGKV1-27, IGKC,
IGHV4-55, IGHV1OR16-3, GP2, HNRNPA1P70, GPR174, IGHV3-41, IGHV3-64, IGHJ5, IGLV2-34, HABP2, EDDM3CP, IGHJ1, GREM1, TFF2, ADH1C, MZB1, CFB, IGKV3D-7, IGHV1-14, IGHJ4, RP11-17E4.1, IGKV1-9, SEL1L3, PSCA, RP11-170L3.7,
ITGB7, NPAP1P4, AQP5, AC011330.5, SKOR2, TSPAN7, FEZF2, XBP1, IGHV3OR16-10, ZFHX3, RNF213, DOCK2, IGLJ2, ST6GAL1, MTND5P14, CEMIP2, IGKV1-17, FAM30B, MUCL3, AC010970.2, LYZ, HNRNPA3P15, CCL24, POM121L6P, RP11-98J23.1,
ONECUT2, IGKV5-2, SEL1L, IGKV3D-15, AKR1B10, MTATP6P11, LIPT1P1, PRAMENP, AC121251.1, SMG1P3, IGHV1-17, IGHV1-12, MS4A1, MTND4P19, ELAPOR1, IGLV9-49, TCN1, KDM5D, RP11-95I19.1, IGKV1OR9-1, ATP2A3, HYOU1, RP11-34E5.4, HMGN1P2, ATP2B4,
PER3, SMYD1, NPY4R, GIMAP1-GIMAP5, FCAMR, PGA4, PLLP, IGHV5-78, CTRB1, RP4-614C10.3, GALNT6, SSXP10, IGKV1D-12, SLC9A1, GOLM1, YBX1P3, RP11-20L24.1, VPS13D, AP004289.2, FUT9, TXNDC11, H3C3, IGKJ5, RP11-330H6.5, CHCHD4P5,
SRP68P3, IGKV2-40, CAPN8, DERL3, H3C2, IGHV4-28, XXBAC-BPG246D15.9, SLC9A2, RALGAPA2, AC234582.1, SF3A3P2, GPX2, TPMTP2, GMDS, RP11-193I22.2, TXLNGY, SULT1C3, U51561.1, SMG1, RP1-31B8.1, PIK3C2B, A2M, MYO5C, CSRP1, BHLHA15

Transcription factor: LTF (lactotransferrin)
